Organism: Xenopus laevis
Source: Gene Ontology annotations
Aspect: molecular function
Evidence codes: IEA electronic annotation

Genes annotated directly: enables, IEA (7):
- dpepe.L
- scrn1.L (secernin 1 L homeolog)
- scrn3.L (secernin 3 L homeolog)
- cndp2.S
- scrn2.S (secernin 2 S homeolog)
- pm20d2.L (peptidase M20 domain containing 2 L homeolog)
- cndp2.L

Further genes annotated to more specific terms (4):
pepd.S, pepd.L, cndp1.L, cpq.L

GO term: dipeptidase activity
Catalysis of the hydrolysis of a dipeptide.
Identifier: GO:0016805
Parent terms: is a exopeptidase activity
Child terms with annotated genes: metallodipeptidase activity (4); proline dipeptidase activity (2)
